GO term: ATP-dependent peptidase activity
Species: Candida dubliniensis CD36
Database: Gene Ontology annotations
Description: Catalysis of the hydrolysis of peptide bonds, driven by ATP hydrolysis.
Identifier: GO:0004176
Parent terms: is a peptidase activity; is a ATP-dependent activity
Aspect: molecular function
Evidence codes: IEA electronic annotation

Genes annotated directly (3):
- AFG3 (AAA family ATPase): enables, IEA
- CD36_15640 (m-AAA protease subunit): enables, IEA
- CD36_85340 (uncharacterized protein): enables, IEA
